microRNA set: FNBP1P1
Species: Homo sapiens
Database: miEAA, NPInter mature

microRNAs (5):
- hsa-miR-216a-3p
- hsa-miR-340-5p
- hsa-miR-410-3p
- hsa-miR-369-3p
- hsa-miR-361-3p
